gga-miR-1725
Gallus gallus, miRDB v6.0

Method: targets predicted by MirTarget, scored from 50 to 100; a score above 80 is most likely real

Predicted targets, score 80 to 90 (51):
TRPM7, EPC2, HHLA2, HDAC9, FBXO11, FAM198B, ZNF804B, CAMK1D, RALGAPA1, ROCK2, SSBP3, COL15A1, FXR1, SPIA4, RFKL, NIPSNAP2, TMEM139, MCTP2, PRKD1, MAOB, U2SURP, PLCB4, COL4A1, ELAVL4, VPS13A,
NRG3, PNN, MGST1, WDSUB1, GEN1, LOC100858869, ZNF385D, LOC107051826, TMTC2, SGMS1, SPIC, SMURF2, LOC101750251, LRRC41, PNRC2, FBN1, CES6C, MOB4, KIF20A, CYB5R1, SLC20A2, GNA13, LATS2, AMN1, AGA,
CWH43

Predicted targets, score 90 to 100 (15):
ENTPD3, NUTF2, CPSF6, KCNG3, CFLAR, PCDH17, KLHL4, GLCCI1, CREBBP, TET2, PAIP1, CD69L, LOC107049018, PLPPR5, GLRA2

Transcript models since retired from RefSeq, score 80 or more (37):
- XM_004938491
- XM_015277824
- XM_015281424
- XM_416445
- XM_004938492
- XM_015297552
- XM_004939433
- XM_416886
- XM_015287376
- XM_015285506
- XM_015281400
- XM_015290156
- XM_423183
- XM_015290742
- XM_015290948
- XM_015297550
- XM_004938484
- XM_004938762
- XM_004938487
- XM_004937900
- XM_015290952
- XM_015281426
- XM_015290146
- XM_004936764
- XM_015281423
- XM_015290135
- XM_015276826
- XM_015296714
- XM_015276224
- XM_015281427
- XM_004938485
- XM_015290950
- XM_015292455
- XM_015276865
- XM_004936040
- XM_015275982
- XM_015277823
